# immune response-regulating signaling pathway

Organism: Mus musculus
Source: Gene Ontology annotations
Aspect: biological process
Further genes annotated only to more specific terms: 414
Evidence codes: IEA electronic annotation; ISO sequence orthology; ISS sequence or structural similarity

The cascade of processes by which a signal interacts with a receptor, causing a change in the level or activity of a second messenger or other downstream target, and ultimately leading to the activation, perpetuation, or inhibition of an immune response.

Genes annotated directly (3):
- Clec4e (C-type lectin domain family 4, member e): involved in, IEA
- Ctsh (cathepsin H): involved in, ISS; IEA; ISO
- Lat2 (linker for activation of T cells family, member 2): involved in, IEA

Identifier: GO:0002764
Synonyms: immune response-regulating signalling pathway
Parent terms: is a signal transduction; is a regulation of immune response
Child terms with annotated genes: immune response-activating signaling pathway (382); immune response-inhibiting signal transduction (17); immune response-regulating cell surface receptor signaling pathway (277)
